Acute Lung Injury
Homo sapiens, miEAA, HMDD precursor

microRNAs (18):
- hsa-mir-183
- hsa-mir-1843
- hsa-mir-181a-2
- hsa-mir-16-2
- hsa-mir-27a
- hsa-mir-34b
- hsa-mir-21
- hsa-mir-301b
- hsa-mir-146a
- hsa-mir-503
- hsa-mir-140
- hsa-mir-155
- hsa-mir-16-1
- hsa-mir-196b
- hsa-mir-182
- hsa-mir-142
- hsa-mir-323a
- hsa-mir-4262
